Organism: Xenopus laevis
Source: Alliance of Genome Resources disease annotations
Evidence codes: IEA electronic annotation

Associated genes (1):
- aldh18a1.L (aldehyde dehydrogenase 18 family member A1 L homeolog): implicated via orthology, IEA based on ALDH18A1 (Hsa)

Disease: autosomal dominant cutis laxa 3
An autosomal dominant cutis laxa characterized by thin skin with visible veins and wrinkles, cataract or corneal clouding, clenched fingers, pre- and postnatal growth retardation, moderate intellectual disability, and a combination of muscle hypotonia with brisk muscle reflexes that has material basis in heterozygous mutation in the ALDH18A1 gene on chromosome 10q24.
Identifier: DOID:0070131
Synonyms: ADCL3
Parent terms: is a autosomal dominant cutis laxa
